# stigma papilla

Organism: Arabidopsis thaliana
Source: Gene Ontology annotations
Aspect: cellular component
Evidence codes: IDA direct assay

A plant cell papilla that is part of a stigma papilla cell.

Genes annotated directly (2):
- ckl7 (casein kinase I-like 7): located in, IDA PMID:30145767
- STK (K-box region and MADS-box transcription factor family protein): located in, IDA PMID:32101756

Identifier: GO:0090397
Parent terms: is a plant cell papilla
